GO term: midbrain-hindbrain boundary maturation during brain development
Species: Mus musculus
Database: Gene Ontology annotations
Description: A developmental process occurring after the brain has been specified along the neural axis that is required for the midbrain-hindbrain boundary to attain its fully functional state. The midbrain-hindbrain domain of the embryonic brain is comprised of the mesencephalic vesicle and the first rhombencephalic vesicle at early somitogenesis stages. An organizing center at the boundary patterns the midbrain and hindbrain primordia of the neural plate.
Identifier: GO:0022004
Parent terms: is a multicellular organismal process; part of midbrain-hindbrain boundary maturation
Aspect: biological process
Evidence codes: IMP mutant phenotype

Genes annotated directly (1):
- Wnt1 (WNT family member 1): acts upstream of or within, IMP (occurs in future midbrain) PMID:8555108; IMP (occurs in future hindbrain) PMID:8555108
